Gene set: dracunculiasis
Species: Homo sapiens
Database: Harmonizome dataset DISEASES Text-mining Gene-Disease Association Evidence Scores
Description: A parasitic helminthiasis infectious disease that involves parasitic infection by the larvae of the nematode Dracunculus medinensis, which are transmitted to humans by drinking water containing copepods infected with the larvae. The female, which contains larvae, burrows into the deeper connective tissues or adjacent to long bones or joints of the extremities. The worm emerges as a whitish filament in the center of a painful ulcer, accompanied by inflammation and frequently by secondary bacterial infection. (Human Disease Ontology, DOID_14418)
Set type: disease
Association: gene-disease associations from automated text-mining of biomedical literature
Measurement: association by text-mining

Genes (14):
- MANEA (mannosidase endo-alpha)
- ONECUT3 (one cut homeobox 3)
- PPP1R14A (protein phosphatase 1 regulatory inhibitor subunit 14A)
- PRSS21 (serine protease 21)
- APOLD1 (apolipoprotein L domain containing 1)
- AVPR2 (arginine vasopressin receptor 2)
- LDB3 (LIM domain binding 3)
- PRRC2A (proline rich coiled-coil 2A)
- GSTA3 (glutathione S-transferase alpha 3)
- GSTA2 (glutathione S-transferase alpha 2)
- GSTA4 (glutathione S-transferase alpha 4)
- GSTA1 (glutathione S-transferase alpha 1)
- FTH1 (ferritin heavy chain 1)
- FTL (ferritin light chain)
